PCGF3
Homo sapiens, miEAA, miRTarBase mature

microRNAs (83):
hsa-miR-3175, hsa-let-7c-3p, hsa-miR-4500, hsa-miR-761, hsa-miR-922, hsa-miR-4524b-3p, hsa-miR-493-5p, hsa-miR-760, hsa-miR-196a-5p, hsa-let-7i-5p, hsa-miR-485-3p, hsa-miR-1304-5p, hsa-miR-3529-5p, hsa-miR-3180-3p, hsa-miR-202-3p, hsa-miR-30c-2-3p, hsa-let-7g-5p, hsa-miR-5196-3p, hsa-miR-6787-5p, hsa-let-7a-2-3p, hsa-miR-98-5p, hsa-miR-1908-5p, hsa-miR-3927-3p, hsa-miR-326, hsa-miR-92a-2-5p,
hsa-miR-3977, hsa-miR-3151-5p, hsa-let-7f-5p, hsa-miR-6870-5p, hsa-miR-6788-5p, hsa-miR-6506-5p, hsa-miR-8055, hsa-miR-204-3p, hsa-miR-3613-5p, hsa-let-7c-5p, hsa-miR-6756-5p, hsa-miR-873-3p, hsa-miR-7111-5p, hsa-miR-6766-5p, hsa-miR-6741-3p, hsa-miR-6878-5p, hsa-let-7a-5p, hsa-miR-4646-5p, hsa-miR-4708-3p, hsa-miR-4723-5p, hsa-miR-573, hsa-miR-8085, hsa-miR-223-5p, hsa-miR-214-3p, hsa-let-7d-5p,
hsa-miR-539-3p, hsa-miR-30c-1-3p, hsa-miR-5698, hsa-miR-6831-5p, hsa-miR-6816-5p, hsa-miR-379-5p, hsa-miR-3611, hsa-miR-663a, hsa-miR-4314, hsa-miR-335-3p, hsa-miR-3192-5p, hsa-miR-4793-5p, hsa-let-7e-5p, hsa-miR-4478, hsa-let-7g-3p, hsa-miR-4795-5p, hsa-miR-3180, hsa-let-7b-5p, hsa-miR-4291, hsa-miR-6731-5p, hsa-miR-619-5p, hsa-miR-608, hsa-miR-4458, hsa-miR-3619-5p, hsa-miR-3616-5p,
hsa-miR-4651, hsa-miR-7851-3p, hsa-miR-2276-3p, hsa-miR-3196, hsa-miR-330-5p, hsa-miR-664a-3p, hsa-miR-3929, hsa-miR-511-3p
